RNA 2',3'-cyclic phosphatase activity
Homo sapiens, Gene Ontology annotations

Catalysis of the reaction: a 3'-end 2',3'-cyclophospho-ribonucleotide-RNA + 2 H2O = a 3'-end ribonucleotide-RNA + phosphate + H+.

Identifier: GO:0160272
Parent terms: is a phosphatase activity; is a catalytic activity, acting on RNA
Aspect: molecular function
Evidence codes: IBA biological aspect of ancestor; IDA direct assay; IEA electronic annotation; IMP mutant phenotype

Genes annotated directly (2):
- ANGEL1 (angel homolog 1): enables, IMP PMID:32732418; IBA
- ANGEL2 (angel homolog 2): enables, IMP PMID:32732418; IDA PMID:36180430; IBA; IEA
